# spinocerebellar ataxia 27A

Organism: Mus musculus
Source: Rat Genome Database disease ontology annotations
Evidence codes: IAGP association of genotype and phenotype; ISO sequence orthology

An autosomal dominant cerebellar ataxia that is characterized by general cerebellar dysfunction manifest as gait disturbances, ataxia, tremor, dysarthria, and gaze-evoked nystagmus and has material basis in heterozygous mutation in the FGF14 gene on chromosome 13q33. Some patients have heterozygous deletions of chromosome 13q33 affecting the FGF14 and ITGBL1 genes, which may thus be considered a contiguous gene deletion syndrome.

Genes annotated directly (1):
- Fgf14 (fibroblast growth factor 14): IAGP from MouseDO; ISO from OMIM; ISO from ClinVar PMID:15470364; 1 more

Identifier: DOID:0050976
Synonyms: autosomal dominant cerebellar ataxia, FGF14-related; congenital nystagmus 4; congenital nystagmus 4, autosomal dominant; NYS4; SCA27A; spinocerebellar ataxia type 27
Parent terms: is a autosomal dominant cerebellar ataxia; is a congenital nystagmus
